Abnormal platelet morphology
Homo sapiens, DisGeNET, all sources

UMLS: C0855742
Class: Finding

Score 0.1 to 0.3 (10):
- CALR (calreticulin)
- JAK2 (Janus kinase 2)
- MPL (MPL proto-oncogene, thrombopoietin receptor)
- MYH9 (myosin heavy chain 9)
- SC5D (sterol-C5-desaturase)
- TP53 (tumor protein p53)
- WAS (WASP actin nucleation promoting factor)
- WIPF1 (WAS/WASL interacting protein family member 1)
- SH2B3 (SH2B adaptor protein 3)
- TET2 (tet methylcytosine dioxygenase 2)
